Synovitis and tenosynovitis
Homo sapiens, Enrichr library PheWeb 2019

Set type: genes mapped to variants associated with a trait
Resource: http://pheweb.sph.umich.edu/

Genes (29):
AC026703.1, AKR1C4, AKR1C8, ARHGAP5, ATP2B2, CEP128, CNOT4, DCAF12L1, EFNB1, EMX2, EOMES, FIP1L1, IKZF2, LNX1, MAP1B, MKI67, NELL2, NUP205, OTOL1, PTPN3, PTPRU, SAMD9, SORCS1, STX8, TARS1,
TRIM61, TRIM62, TTC6, ZER1
